# polycythemia

Organism: Homo sapiens
Source: Harmonizome dataset DISEASES Text-mining Gene-Disease Association Evidence Scores
Set type: disease
Association: gene-disease associations from automated text-mining of biomedical literature
Measurement: association by text-mining

Abnormally high mass or concentration of red blood cells in the blood, either due to an increase in erythropoiesis or a decrease in plasma volume. (Experimental Factor Ontology, EFO_0005804)

Genes (291):
JAK2 EPOR CD177 EPO MPL TET2 THPO NPTN JAK1 CD34 IL3 NFE2 ASXL1 EGLN1 VHL EPAS1 FIP1L1 TYK2 SH2B3 HIF1A F5 ABL1 OR1L3 CT62 ALPG
ALPP FTL FTH1 ALPL BCAM PIGA CALR PPBP IFNA1 PDGFRA BCR G6PD PDGFRB ITGB3 JAK3 SERPINC1 PF4 VWF SOCS3 IFNA2 SCN2A PROS1 FGFR1 IDH1 PGK1
F2 PRH2 HBB SOCS2 CYGB GARRE1 SETD2 TFRC IGLV1-47 PPP1R16B F3 IDH2 GLS2 GTF2H3 PRH1 ENGASE TF EZH2 ICAM4 EZH1 CSF2 MLLT3 SOX30 ZNF77 FLT3
PGLS STAT3 ELN VAV1 ALB ZNF577 KLF1 HAMP BCL2L1 CD63 RBM46 SLC40A1 THBD CSF3R GPX8 BPGM DNMT3A RARS1 ERVW-1 EGLN3 PKLR PKM UROS RUNX1 NAAA
ACSL6 HMGA2 CD36 L3MBTL1 CDCA3 SETD1B TICAM2 CBL SPPL2B IGF1 CARD6 LUZP6 SLC22A17 ELOC ITGA2B GP1BA IMPA1 SCARB2 TCN2 CUL2 SUZ12 FAIM MTPAP AKT1 ETV6
SERPINF2 EGLN2 ACO1 PSMA2 ARPP19 SCARB1 ITGAM DEFA4 EPN1 ALAD FEN1 GRB2 PTH PGD IKZF1 PTPN9 GARS1 NXT1 ZNF436 F8 HBA2 ATP2C2 SELP MIR190A SLC14A1
INS CSF1 HBA1 SLC14A2 LTF ZAP70 ZNF165 REN MPO GYPC MS4A3 PTPN11 DLL1 PLG TP53 PGM1 TSGA10 PTPRR CEP43 GBP2 IRAK2 NF1 SSBP2 FGF2 ACE
ARNT ZFPM1 PFKM CD33 GSR S100A10 TCN1 TRADD CYB5A GAS2 STAT1 HRAS LRBA ORM2 PRKN PAEP KANK1 HBD NEU4 GYG1 HCK RAB4A RGMA GATA1 ALAS1
MTHFR MMRN1 LYZ IRS4 JARID2 FPR1 DKK3 HAUS3 RNF19B CD164 MATK PHOX2B MST1R SRSF2 CYBRD1 MPST LAMA5 SMARCA2 BMP10 FGF6 VPS11 HNRNPA1 BTG3 CD59 TGFB1
IGFBP1 AGO2 ATP2A3 NFIB SPRY4 FMN2 SOCS1 EPRS1 ANXA5 LYN RXRB CBX5 RBX1 MAPK14 PNN KITLG AR TRIM37 ELOB CD79A SERPINE1 DBT PIK3R2 VEGFA ACP2
SIRPA SEM1 LDHC ACVRL1 WDFY2 AQP1 RPE65 MLN GSN LDHA ADM PRM2 LMO2 SRGN CDK6 NUP98 MIR26B CHRD ADGRG1 LIN9 MTOR F12 IGHA1 CLEC11A BMP8B
BMPR1B HDAC6 HDAC9 IFI27 RBM15 TYR BRD2 E2F6 OLFM4 BMP3 MBD1 ABL2 SPRY2 PTGS1 GUSB HDAC11
